Disease: muscular dystrophy-dystroglycanopathy (congenital with impaired intellectual development), type B, 3
Species: Homo sapiens
Database: GenCC gene-disease validity submissions
Identifier: MONDO:0013155

Genes (1):
- POMGNT1 (protein O-linked mannose N-acetylglucosaminyltransferase 1 (beta 1,2-)): limited (autosomal recessive, Ambry Genetics); definitive (autosomal recessive, G2P) PMID:11709191 PMID:12588800
